Organism: Homo sapiens
Source: Rat Genome Database Pathway Ontology annotations
Evidence codes: IDA direct assay; ISO sequence orthology; ISS sequence or structural similarity

Genes annotated directly (8):
- CYP1A1 (cytochrome P450 family 1 subfamily A member 1): IDA PMID:12464257
- CYP1A2 (cytochrome P450 family 1 subfamily A member 2): ISO PMID:6772643
- CYP1B1 (cytochrome P450 family 1 subfamily B member 1): ISO PMID:7744798
- CYP2A13 (cytochrome P450 family 2 subfamily A member 13): ISO PMID:3818621
- CYP2A7 (cytochrome P450 family 2 subfamily A member 7): ISO PMID:12167220
- CYP2C19 (cytochrome P450 family 2 subfamily C member 19): ISS PMID:10879814
- CYP2D6 (cytochrome P450 family 2 subfamily D member 6 (gene/pseudogene)): ISS PMID:14523622
- CYP4B1 (cytochrome P450 family 4 subfamily B member 1): ISO PMID:8248926; ISO PMID:9310344

Pathway: phase I biotransformation pathway via cytochrome P450
The major phase I biotransformation pathway for the activation of endogenous and exogenous substances carried out by members of the cytochrome P450 superfamily.
Identifier: PW:0000375
Parent terms: is a phase I biotransformation pathway
